Organism: Mus musculus
Source: Alliance of Genome Resources disease annotations
Evidence codes: IEA electronic annotation

Associated genes (2):
- Rps27 (ribosomal protein S27): implicated via orthology, IEA based on RPS27 (Hsa)
- Rps27rt (ribosomal protein S27, retrogene): implicated via orthology, IEA based on RPS27 (Hsa)

Disease: Diamond-Blackfan anemia 17
A Diamond-Blackfan anemia that has material basis in heterozygous mutation in the RPS27 gene on chromosome 1q21.3.
Identifier: DOID:0111880
Synonyms: DBA17; RPS27-RELATED CONDITION; RPS27-related Diamond-Blackfan anemia
Parent terms: is a autosomal dominant disease; is a Diamond-Blackfan anemia
